Organism: Saccharomyces cerevisiae S288C
Source: Gene Ontology annotations
Aspect: cellular component
Further genes annotated only to more specific terms: 419
Evidence codes: HDA high-throughput direct assay; IBA biological aspect of ancestor; IDA direct assay

Genes annotated directly (11):
- PHS1 (enoyl-CoA hydratase PHS1): located in, HDA PMID:14690591
- ALG14 (N-acetylglucosaminyldiphosphodolichol N-acetylglucosaminyltransferase anchoring subunit ALG14): located in, IDA PMID:15282802
- ARL3 (Arf family GTPase ARL3): located in, IDA PMID:9920936
- PRE6 (proteasome core particle subunit alpha 4): located in, IDA PMID:9799224
- JEM1 (Jem1p): located in, IDA PMID:15282802
- NPL4 (nuclear protein localization protein 4): located in, IDA PMID:11598205
- BFR1 (Bfr1p): is active in, IBA | located in, IDA PMID:11410665
- DPM1 (dolichyl-phosphate beta-D-mannosyltransferase): located in, IDA PMID:10419517
- GWT1 (glucosaminyl-phosphotidylinositol O-acyltransferase): located in, HDA PMID:14690591
- SCP160 (Scp160p): located in, IDA PMID:8533468
- SWF1 (palmitoyltransferase SWF1): located in, IDA PMID:15973437

GO term: nuclear outer membrane-endoplasmic reticulum membrane network
The continuous network of membranes encompassing the nuclear outer membrane and the endoplasmic reticulum membrane.
Identifier: GO:0042175
Synonyms: nuclear membrane-endoplasmic reticulum continuum; nuclear membrane-ER network
Parent terms: is a membrane; part of endomembrane system
Child terms with annotated genes: nuclear outer membrane (13); endoplasmic reticulum membrane (420); Nem1-Spo7 phosphatase complex (2)
